Relations of Homo sapiens GJA3 in MSigDB transcription factor motif sets, through Pathway Commons

GJA3 has its expression controlled by CDC5L; CEBPA; NF1.